Compounds and their targets, DrugCentral
Organism: Escherichia coli

acetohydroxamic acid: Bacterial urease (ureA|ureB|ureC; inhibitor; mechanism of action; enzyme)
ademetionine: Met repressor (metJ; pKd 8.4; unclassified)
amikacin: Macrolide 2'-phosphotransferase II; Macrolide 2'-phosphotransferase II protein MphB; Macrolide 2-phosphotransferase, mph(B) (mphB; pKm 4.201; enzyme)
aminopterin: Dihydrofolate reductase (dfrA17; pIC50 7.96; enzyme)
avibactam: Beta-lactamase (blaUOE-1; inhibitor; mechanism of action; pKd 8.699; enzyme)
aztreonam: AmpC (ampC; pIC50 7.22; unclassified)
aztreonam: Beta-lactamase (blaACC-4; pIC50 7.49; enzyme)
bacitracin: Undecaprenyl-diphosphatase (uppP; pIC50 5.25; unclassified)
bekanamycin: 3-oxoacyl-[acyl-carrier-protein] synthase 3 (fabH; pIC50 5.2; enzyme)
benzathine benzylpenicillin: Beta-lactamase TEM (bla; blaT-3; blaT-4;; pKi 4.7; enzyme)
benzylpenicillin: Beta-lactamase TEM (bla; blaT-3; blaT-4;; pKi 4.7; enzyme)
brodimoprim: Dihydrofolate reductase (dfrA17; pIC50 8.53; enzyme)
clavulanic acid: Beta-lactamase (blaSCO-1; pIC50 7.15; enzyme)
clavulanic acid: Beta-lactamase (blaTEM-125; pIC50 5.07; enzyme)
clavulanic acid: Beta-lactamase (blaUOE-1; pIC50 8.05; enzyme)
clavulanic acid: Beta-lactamase OXA-1 (bla; pIC50 5.49; enzyme)
clavulanic acid: Beta-lactamase SHV-1 (bla; pIC50 7.55; enzyme)
clavulanic acid: Beta-lactamase TEM (bla; blaT-3; blaT-4;; inhibitor; mechanism of action; pIC50 10.187; enzyme)
clodronic acid: Type IV secretion-like conjugative transfer relaxase protein TraI (traI; pKi 8.52; unclassified)
cloxacillin: Beta-lactamase (blaACC-4; pIC50 7.59; enzyme)
cloxacillin: Beta-lactamase TEM (bla; blaT-3; blaT-4;; pKi 4.89; enzyme)
cycloguanil: Dihydrofolate reductase (dfrA17; pKi 5.99; enzyme)
dibekacin: Macrolide 2'-phosphotransferase II; Macrolide 2'-phosphotransferase II protein MphB; Macrolide 2-phosphotransferase, mph(B) (mphB; pKm 5.921; enzyme)
doxycycline: Tetracycline resistance protein, class B (tetA; pIC50 5.04; transporter)
etidronic acid: Type IV secretion-like conjugative transfer relaxase protein TraI (traI; pKi 8.52; unclassified)
folic acid: Dihydrofolate reductase (dfrA17; pKd 6.09; enzyme)
fulvestrant: Beta-lactamase TEM (bla; blaT-3; blaT-4;; pIC50 4.25; enzyme)
fulvestrant: Beta-lactamase TEM (bla; blaT-3; blaT-4;; pIC50 4.25; enzyme)
iclaprim: Dihydrofolate reductase (dfrA17; pIC50 8.15; enzyme)
isepamicin: Macrolide 2'-phosphotransferase II; Macrolide 2'-phosphotransferase II protein MphB; Macrolide 2-phosphotransferase, mph(B) (mphB; pKm 4.87; enzyme)
kanamycin: Macrolide 2'-phosphotransferase II; Macrolide 2'-phosphotransferase II protein MphB; Macrolide 2-phosphotransferase, mph(B) (mphB; pKm 5.678; enzyme)
lamotrigine: Dihydrofolate reductase (dfrA17; pKi 4.82; enzyme)
methotrexate: Dihydrofolate reductase (dfrA17; pKi 10.68; enzyme)
methotrexate: Thymidylate synthase (thyA; pIC50 5.74; enzyme)
migalastat: Beta-galactosidase (lacZ; pKi 4.89; enzyme)
minocycline: Tetracycline resistance protein, class B (tetA; pIC50 5.638; transporter)
novobiocin: DNA gyrase subunit B (gyrB; pKd 7.55; enzyme)
novobiocin: DNULL gyrase subunit B (gyrB; pKi 8.15; enzyme)
pemetrexed: Dihydrofolate reductase (dfrA17; pIC50 5.64; enzyme)
pemetrexed: Thymidylate synthase (EC 2.1.1.45) (TS) (TSase) (E2QDN0; pIC50 4.12; enzyme)
